Organism: Homo sapiens
Source: miEAA, miRPathDB GO Biological process mature

microRNAs (1):
- hsa-miR-1302

microRNA set: sphingoid biosynthetic process
